Organism: Rattus norvegicus
Source: miEAA, GO Annotations indirect mature

microRNAs (4):
rno-miR-16-5p, rno-miR-1-3p, rno-miR-15b-5p, rno-miR-34a-5p

microRNA set: negative regulation of retinal cell programmed cell death (GO:0046671)
